negative regulation of lipase activity
Mus musculus, Gene Ontology annotations

Any process that decreases the frequency, rate or extent of lipase activity, the hydrolysis of a lipid or phospholipid.

Identifier: GO:0060192
Parent terms: is a negative regulation of hydrolase activity
Child terms with annotated genes: negative regulation of lipoprotein lipase activity (2)
Aspect: biological process
Evidence codes: IMP mutant phenotype; ISO sequence orthology

Genes annotated directly (4):
- Apoa2 (apolipoprotein A-II): acts upstream of or within, IMP PMID:10357838
- Apoa1 (apolipoprotein A-I): involved in, ISO
- Por (cytochrome p450 oxidoreductase): involved in, ISO
- Plin5 (perilipin 5): involved in, IMP PMID:22532565

Further genes annotated to more specific terms (2):
Angptl4, Angptl8
